Organism: Homo sapiens
Source: ChEA3 tissue library, hematopoietic
Content: genes co-expressed with the factor in samples of this tissue

Co-expressed genes (300):
RP11-116K4.1, RHEBP3, RP11-161N3.3, AMIGO1, UBE2Q2P10, C5, RP11-25P11.2, DCAF8L2, NGF, WIF1, HSPB2, LIF, EVA1A, UNC119B, TAGLN, KRT16, CHML, PEA15, PPP1R3C, AC004231.7, TRPC4, INHBA, RASD2, CHSY3, RP11-231N9.1,
BOK, TNFRSF12A, UPF1, IFNWP19, KRT34, KISS1, KRT33B, TMEM47, ACTA2, LOX, PTX3, FSCN2, SULF1, DOCK10, KRTAP1-1, MYH9, UBE2Q2P4Y, UBE2Q2P5Y, JPH2, OR3A1, ELN, NDST1, CALD1, RPL31P61, MFGE8,
KITLG, OLFML3, RP11-136F16.2, ARMCX2, RFLNA, RAI1, MEDAG, CDR1, RP11-81B10.2, LYPD1, COL4A1, COL4A2, NCOR2, IGFBP3, YKT6, ACTN4, GNG12, CYP4F35P, SEPTIN9, TRAPPC8, SERPINE1, FLNA, KCNMA1, SPSB1, SPOCK1,
IKBKGP1, PPP1R9B, ANAPC2, PDGFRB, DKK3, LASP1, TPM1, HSPB7, TAOK2, RPL23AP42, PRR12, POLR2A, NOTCH1, CDR2L, CAP2, CLIC4, CIC, KMT2D, CSNK1G2, FAP, HLF, PKD1P1, ABHD17A, RP11-958N24.1, SH3BP5L,
EXTL1, FRMD6, SRRM2, RAB23, PCDHB7, NFE2L1, WDR1, SENP3, VEGFC, KDM5C, BDNF, INPPL1, COPZ2, PLXNB2, ISLR, SBF1, MTA1, TMEM259, TSLP, ARFGAP1, SEC61A1, HSPB8, INHBB, WNT11, FIBIN,
GNB1, EPAS1, CLSTN1, RPS17, CD151, RGS4, SNX7, FSTL1, CLCF1, ADAM12, CDC42EP5, GAS6, CHPF2, C11orf87, KRT81, TRIOBP, KCTD17, NEURL4, METRNL, ADAMTS1, PPP6R1, PEDS1-UBE2V1, TBC1D9B, EFEMP2, KDM6B,
PNPLA6, NRG1, SMARCA1, HNRNPUL1, NACC1, NOP9, AKT1, CCN1, TELO2, CLCN7, PPIAP32, FSTL3, OGFR, SCAF1, CLPTM1, PCNX3, PIEZO1, ZNF316, KLF16, CTC-281F24.5, RAB35, MARK2, PHRF1, HOXC10, LMOD1,
CAPN15, SRCAP, HTRA1, SBNO2, TNRC18, SF3A2, FGFRL1, ARHGDIA, REXO1, MAZ, CLASRP, LAMP1, COL5A2, FBXL19, SDC4, NSMF, SUN2, ERF, HNRNPUL2-BSCL2, TCAF2P1, EIF4G1, TGFBI, BLTP2, DLG4, ANXA6,
ARHGEF2, RCN3, CHD3, LMF2, RP11-1212A22.1, EEF2, C8orf48, TGFB1, GNAI2, CTD-2542C24.3, CCDC85A, SLC1A1, ARHGEF1, WAS, AC005943.2, RP11-129B9.2, RAB5C, FOXD1, GRK2, PKN1, U2AF2, CEMIP, RARA, PPP1R12C, TTYH3,
STC2, MYO9B, OPCML, ACIN1, FNDC4, DCAF15, TLE5, PWP2, ARSJ, TP53I11, UBA1, VEGFA, ATP2A2, COL12A1, LENG8, PRRC2A, CSK, SCARF2, NUTM2B, ZNF768, TLN1, EI24P2, AHNAK, DNM2, KRTAP1-5,
PLEC, CICP14, RHEBP2, ADAMTS12, ATXN2L, ZDHHC8, SKI, RAPGEF1, TMEM102, CAVIN3, RPL11, PLXND1, PLEKHM2, FIGNL2, KCNAB2, HDLBP, NNMT, PPAN-P2RY11, GATA6, C5orf46, EDIL3, ISY1-RAB43, ACTG1, RASA3, RALY,
MSN, SEMA7A, CCDC188, PNPLA2, RP11-294L11.1, MYL9, SH3BP1, FLG, PPEF2, INO80E, DOCK2, NUTM2D, EIF4G2, ZNF777, PARP10, GDAP1, SPARC, LRCH4, KCTD11, CENPB, DLST, MAPK8IP3, SNRNP70, SLCO4A1, MVB12B

Transcription factor: ZNF469 (zinc finger protein 469)
